Disease: hydrolethalus syndrome 1
Species: Mus musculus
Database: Alliance of Genome Resources disease annotations
Description: A hydrolethalus syndrome that has material basis in homozygous or compound heterozygous mutation in the HYLS1 gene on chromosome 11q24.2.
Identifier: DOID:0111355
Synonyms: HLS1; HYLS1-RELATED CONDITION
Parent terms: is a hydrolethalus syndrome
Evidence codes: IEA electronic annotation

Associated genes (1):
- Hyls1 (HYLS1, centriolar and ciliogenesis associated): implicated via orthology, IEA based on HYLS1 (Hsa)
